Organism: Homo sapiens
Source: miEAA, TAM Function precursor

microRNAs (21):
- hsa-mir-31
- hsa-mir-200a
- hsa-mir-222
- hsa-mir-30b
- hsa-mir-584
- hsa-mir-9-3
- hsa-mir-10b
- hsa-mir-21
- hsa-mir-206
- hsa-mir-9-1
- hsa-mir-128-2
- hsa-mir-145
- hsa-mir-488
- hsa-mir-143
- hsa-mir-128-1
- hsa-mir-151b
- hsa-mir-100
- hsa-mir-9-2
- hsa-mir-205
- hsa-mir-130b
- hsa-mir-151a

microRNA set: Cell Motility
